Punctate palmoplantar keratoderma type 1 ORPHA:79501
Homo sapiens, Enrichr library Orphanet Augmented 2021

Set type: genes associated with a disease
Resource: http://www.orphadata.org/

Genes (102):
AAGAB ADGRL2 ADH5 ALDH18A1 ANTXR1 ARL1 ASS1 CALU CANX CCDC47 CLTC COL12A1 COL14A1 COL3A1 COL5A2 COPB2 CPZ CTNNAL1 DDX1 DLD DSTN EDNRA ENAH FAT1 FERMT2
FKBP10 FSTL1 GFPT1 GJA1 GLO1 GLT8D2 GNG12 GPC6 GPX8 GULP1 HACD3 HDLBP HMCN1 IARS1 IARS2 ICMT IDE KCNJ8 KCTD3 KDELR2 KDELR3 KIRREL1 LAMB1 LAPTM4B LGR4
LMAN1 LRIG3 LTBP1 LUM MFAP2 MID1 MORF4L2 MTCH2 MYO1B NARS1 NCKAP1 NUCKS1 PAIP1 PCDH18 PDIA6 PDZRN3 PGM3 PGRMC1 PLS3 PPIC PRDX4 PSMD1 PTPN21 RAB23 RAI14
RARS1 RARS2 RBFOX2 RND3 SEPTIN2 SLC30A9 SNX7 SRP9 STRAP SULF1 TEAD1 TEAD3 TJP1 TM9SF3 TMED2 TMEM237 TMTC3 TOM1L1 TPM1 TSPAN12 TSPAN6 TTC23 TUSC3 TWSG1 USO1
YAP1 YES1
